Organism: Homo sapiens
Source: Harmonizome dataset TargetScan Predicted Conserved microRNA Targets
Set type: microRNA
Association: target gene-microRNA associations predicted using conserved miRNA seed sequences
Measurement: association by computational motif search

Genes (15):
- FGF9 (fibroblast growth factor 9)
- RANBP9 (RAN binding protein 9)
- SOX4 (SRY-box transcription factor 4)
- USP10 (ubiquitin specific peptidase 10)
- NAA50 (N-alpha-acetyltransferase 50, NatE catalytic subunit)
- NAA30 (N-alpha-acetyltransferase 30, NatC catalytic subunit)
- MEF2C (myocyte enhancer factor 2C)
- DYNLL2 (dynein light chain LC8-type 2)
- DMRTA2 (DMRT like family A2)
- CNOT2 (CCR4-NOT transcription complex subunit 2)
- CAMK2B (calcium/calmodulin dependent protein kinase II beta)
- RORA (RAR related orphan receptor A)
- FOXP4 (forkhead box P4)
- IQSEC1 (IQ motif and Sec7 domain ArfGEF 1)
- NUFIP2 (nuclear FMR1 interacting protein 2)

Set: hsa-miR-1273c
Link: http://www.targetscan.org/cgi-bin/targetscan/vert_70/targetscan.cgi?mirg=hsa-miR-1273c
